Transcription factor: JRK (Jrk helix-turn-helix protein)
Species: Homo sapiens
Database: ChEA3 tissue library, endocrine glands
Content: genes co-expressed with the factor in samples of this tissue

Co-expressed genes (300):
PARG, CFAP47, RP11-295P9.13, ANKRD18A, VXN, MICE, RP11-611O2.3, BMS1P4, AC005779.2, PARGP1, CREB1, RBBP4P2, HAPSTR1, ZNRF2P2, LA16C-306E5.2, HCG27, RP11-27I1.4, KIZ, PDPK2P, AC023908.1, TSSK2, AC093724.2, ZNF518A, RP11-141C7.2, SUGT1,
RP11-23J9.7, COCH, CD99P1, SYNM, OR2C3, MGAM2, ENPP7P1, RPS21P4, ST7, AC009120.3, ENPP7P4, RP11-1277A3.2, ZNF512, ALG1L2, CSPG4P11, DDN, GHRL, CHSY3, BMS1P7, FAM91A3P, NKAPP1, ALX3, PRB3, BMS1P3, PPP1R2,
RP13-33H18.1, RP3-465N24.5, SUGT1P3, RP11-403I13.4, CTD-2547E10.6, RP11-382B18.5, MRPL35P3, RP11-794P6.2, RP11-403F21.4, AC027682.1, RPSAP41, RP11-495P10.10, RP11-815J4.6, ANKRD18DP, C16orf82, BP-2171C21.2, RNY4P13, ULK4P1, KLRA1P, MIPEPP3, TBC1D14, RNF2P1, ZCCHC18, CDR1, ZNF705A,
ANKRD62P1, PCBP2, CCDC150P1, PDPK1, PTCHD3P1, ADAD2, GS1-259H13.13, ADAM7, AC243790.1, RP11-303G3.6, TEX21P, CXorf51B, AC098826.5, ZNF705EP, PPP1R2B, CALML3, RP11-551L14.8, TSSK1B, HSFY2, RP11-402G3.3, AGAP5, RP5-937E21.8, RP11-206L10.8, PFN1P6, RP11-84A14.6,
RP11-146B14.1, ZBTB32, SLC25A24P1, CAPN3, AC010547.9, PDXDC2P, XX-FW81066F1.2, RP11-574E24.3, RP1-172N19.1, RP11-50E11.2, DEFB109B, DEFB109D, FAM236A, CH17-472G23.1, RP11-322N21.2, LDC1P, NBPF5P, RP11-343C2.7, H3-4, DEFB109A, SPINK7, CCDC179, RP11-407P15.1, TRGV3, RP11-402G3.5,
RP11-23J9.6, NUDT3, PDZK1P1, TDH, AC096579.13, RP11-73B2.6, RP11-55J15.2, XXBAC-BPG32J3.20, CTD-2313N18.7, AC092835.2, BMS1P21, GUCY2C, MED28P7, RP5-905H7.10, PLGLB2, PRSS51, AC007875.2, PGBD4P3, RP11-392E22.5, MCHR2, CYP4F25P, OR2A1, KCNJ10, TRBV27, RP11-369J21.13,
KIAA0040, GARIN4, SCAMP1, PPP1R2P1, UGT2B17, TP53TG3, RP11-266K4.1, ENPP7P3, RP11-104H15.12, SAA2-SAA4, GREP1, ZNF337, CATSPERZ, IDI2, TUBA3C, TTC36, TRGV2, RP11-1023L17.1, RP11-249L12.1, PARP4P3, RP11-106M3.2, RP11-645C24.4, RNASE4, VPS11, TMED11P,
SERTM2, ERLEC1P1, CTD-2285G11.1, AC213203.1, CLDN34, ZNF322, ADIPOQ, RP11-141C7.5, FXYD6-FXYD2, CTD-2666L21.1, RP11-903H12.5, YTHDF3, CDRT15, FAM91A1, SDHAP1, POLDIP2, MMP12, ZRANB1, ACMSD, RP11-504P24.3, RP11-204M4.2, MT1X, RP11-508N22.9, STRIP1, GLUD1P2,
CFAP99, RP11-119D9.4, GRIP2, RP11-236F9.2, ANTXRLP1, OR6E1P, IFNG, OR10R2, IFITM4P, TRPC5OS, TUBA3D, RNASE11, RP11-96L14.8, RPL23AP1, MEI4, PFN1P4, BRD3OS, RP11-322E11.6, CDIPTOSP, OR10R3P, ADAM5, MBL1P, AF011889.5, ACOT6, GLUD1P3,
OFD1P6Y, RP11-262H14.11, RPS4XP16, XX-CR54.1, RP11-419C5.2, ANTXRL, DES, REP15, PPP1R2P2, RP11-574K11.31, RPS3AP34, RP11-104G3.2, ULK4P2, KRT89P, NBPF4, TTC4P1, XXBAC-BPG181B23.6, TRGV4, AC090958.5, SMURF2P1, RP11-15H20.8, RP11-248C1.3, PFN1P3, RP11-77K12.5, CH17-478G19.2,
RP11-451G4.2, BMS1, LINC00680, TEX12, ATE1OSP, ADGRG3, LMAN1L, RP11-894J14.5, H3P4, MAFA, PRIM2, AC131097.4, RP11-123K3.4, DNAJB8, PRM2, RP11-213G2.1, RP11-15B24.3, RP11-702H23.2, AC007272.3, RP11-368M16.7, CSPG4P10, NEURL4, IQCH, TSTD3P, LY6L,
ANKRD18B, CR848007.2, ACTN3, STAC3, SPEM1, PGA4, AL450992.6, C20orf204, CLEC12B, RP11-553K23.2, AC018804.6, CST13P, DCAF8L2, CTD-2134P3.2, OR6F1, RP11-690I21.3, LBX1, C16orf46, MRPS31P4, CASP8AP2, ANKRD20A2P, TMEM202, ACSM5P1, FGF10, RPL23AP51
